Phenotype: abnormal epigenetic heterochromatin inheritance
Species: Schizosaccharomyces pombe
Database: PomBase single-locus phenotype annotations
Description: A phenotype in which the stable inheritance of heterochromatic structure is abnormal in regions of the genome where heterochromatin is normally maintained over successive generations.
Identifier: FYPO:0007477
Synonyms: abnormal epigenetic heterochromatin propagation; abnormal epigenetic inheritance of heterochromatin
Parent terms: is a abnormal phenotype
Child terms with annotated genes: abolished epigenetic heterochromatin inheritance (15); decreased epigenetic heterochromatin inheritance (18); increased epigenetic heterochromatin inheritance (2)

Genes whose perturbation gives this phenotype (3):
- cdc22 (ribonucleoside reductase large subunit Cdc22): cdc22-3 (amino_acid_mutation, Not assayed or wild type, reporter gene assay) PMID:18030666
- epe1 (Jmjc domain-containing protein Epe1): epe1delta (deletion, reporter gene assay) PMID:31206516; epe1-H297A (amino_acid_mutation, Not assayed or wild type, reporter gene assay) PMID:31206516; epe1deltaN171 (partial_amino_acid_deletion, Overexpression, reporter gene assay) PMID:31206516
- mcm2 (MCM DNA helicase complex subunit Mcm2): mcm2-3A (amino_acid_mutation, Not assayed or wild type, reporter gene assay) PMID:39094570

Further genes annotated to more specific terms (25):
- brl2 (histone H2B-K119 ubiquitin ligase complex (HULC) subunit, ubiquitin-protein ligase E3 Brl2)
- fft3 (protein Fft3)
- slm9 (histone H3.3-H4 chaperone, HIR complex WD repeat subunit Hip2)
- clr4 (histone lysine H3-K9 methyltransferase (Suv39) Clr4)
- dpb3 (DNA polymerase epsilon Dpb3)
- lsd1 (histone demethylase SWIRM1)
- hht1 (histone H3 h3.1)
- snf22 (SWI/SNF ATP-dependent chromatin remodeler Snf22)
- lsd2 (histone demethylase SWIRM2)
- hip1 (histone chaperone Hip1)
- gar2 (nucleolin)
- hht3 (histone H3 h3.3)
- dpb4 (DNA polymerase epsilon subunit Dpb4)
- swi1 (replication fork protection complex subunit Swi1)
- mrc1 (claspin)
- rsc1 (RSC complex bromodomain subunit Rsc1)
- pol1 (DNA-directed DNA polymerase alpha catalytic subunit POL1)
- pcf1 (histone H3-H4 chaperone, CAF assembly factor (CAF-1) complex subunit A Pcf1)
- ccp1 (CENP-A histone disassembly chaperone Ccp1)
- clr3 (class 2 histone deacetylase Clr3)
- snf5 (SWI/SNF complex subunit Snf5)
- pob3 (histone H2A-H2B chaperone, FACT complex subunit Pob3)
- pds5 (sister chromatid cohesion factor Pds5)
- swi3 (replication fork protection complex subunit Swi3)
- nap2 (nucleosome assembly protein Nap2)
